Organism: Homo sapiens
Source: ChEA3 tissue library, breast
Content: genes co-expressed with the factor in samples of this tissue

Co-expressed genes (300):
ZNF674, CA5A, ZNF556, ZNF383, TLCD2, GEMIN6, NKAP, ZNF793, MORN3, ZNF554, MCF2L2, ZNF774, RPS6KA5, CHST12, RAD51D, RP11-111M22.2, LRRC57, CHST6, SLC35E3, ZNF506, C2orf81, RNF125, CSF2RA, NANOG, SAG,
CCDC127, CCDC30, HINFP, MYCBPAP, DRAXIN, CROCCP3, FBXO48, GPR82, BCL2L15, RP11-617J18.1, ZNF765, MTCO1P25, C5AR2, ZNF665, DAPK2, ZNF154, TMEM130, HELB, RP11-386I23.1, DNAI4, ATP1A4, ZNF829, ZNF264, ZNF713, ZNF283,
NPFFR1, OR7D2, IDO2, SLC25A16, GABPB2, CYB5R5, TCF23, SNX29P2, SLC26A8, ZNF766, RP11-339B9.1, SLC7A14, DNAL1, ZNF320, DACT3, RP11-307A17.2, ZNF345, OLA1P3, SLC25A34, PPP5D1P, GTF2IRD2, RP11-2I17.1, ZKSCAN3, SPIB, ZNF891,
HYKK, XPNPEP3, CCDC38, AGBL1, ZNF396, PDE6A, WDR31, CTD-2521M24.4, KIN, PNLIPRP1, FAM74A4, CNR2, AC073065.3, BNIP3P28, KIF6, SEC14L6, ZNF321P, SSBP2, ZNF347, OPRD1, KCTD19, SMIM31, RILPL2, LRRC2, ACBD7,
LRRC36, ZNF850, KIR3DX1, ZNF677, MPLKIP, ANKS4B, GALR1, TMEM236, C2orf92, ZNF225, RPP14, NMNAT1, FRRS1L, CCDC158, ASPA, ZNF8, AGO3, TRMT9B, AC016712.1, PRND, TMEM116, HAP1, SCN3B, ZNF716, CNKSR3,
AMD1P4, RP11-15G8.1, RP11-169L17.3, SLC4A5, AC007040.11, ZFP14, ANKUB1, GPR173, MTO1, ZNF430, ABRAXAS1, METTL2B, TMEM67, LCTL, KLRD1, KCNA7, MSH5, PLCXD1, CLNK, CYP3A5, ZNF445, IRGQ, UQCRHL, DCDC1, MRPS17P1,
ZNF519, NIBAN3, SLC36A2, LAIR1, C17orf75, ASB18, TMEM192, NPHP1, NOL9, CATSPER2, EFCAB11, ZNF440, AC156455.2, AP4S1, C8orf34, TOGARAM2, IZUMO1, RP11-455G16.1, PSPN, RP11-586D19.1, CFAP221, ZNF667, CCNB3P1, MANSC1, TMEM266,
ZBTB25, ZNF568, TVP23C, ACOT11, NOS1, KCNG4, LRTOMT, AL590235.1, SPEF2, LRRC74B, RSPH3, AC025335.1, LRRC27, DPY19L2P2, CHRNA7, MAST1, MAPKAPK5, STMND1, TCEANC2, MTRFR, RP11-10O17.1, ZNF562, RP11-58E21.1, RASEF, CYSLTR1,
RP5-1000K24.2, OTUD6A, LRCH3, PRXL2C, FAM153B, LYRM4, ZNF483, SLC47A1, AICDA, ONECUT3, BCLAF3, SCAI, LYRM7, NPAP1, TSGA13, HEMK1, CRPPA, ZNF549, RP11-566K19.12, ZNF726, HIF3A, ZNF826P, CACNB4, ZNF605, IGHVII-30-43,
HOXB13, ORAI2, RP11-266I3.1, MS4A10, RP11-1016B18.1, AGBL4, MAS1, ZIM3, SCLY, SLC16A10, ZNF583, UNC13C, DRC8, FAM221A, ZNF70, CCR4, CRYBB2P1, RAD9B, CDH7, PAAF1, RP11-74M13.4, FTO, LRRC19, ATP6AP1L, DUSP19,
CCDC125, RP11-480I12.9, ST3GAL2, ZNF157, SLFN12L, MPV17L, ZBTB8A, NR5A2, RAB42, PKD1L2, LRMDA, ANKRD45, EPS15P1, TSPAN10, AC111200.2, AC110926.4, DDX25, RASGRP3, ZIK1P1, ALG11, CTB-159G17.3, LRP2BP, GTF2IP7, BSND, CNDP1,
CA5B, TSLIG3C, WTIP, ANKLE1, INO80C, KLHL33, SULT1B1, WNT9B, RP11-44F14.1, SLC24A4, AP006285.1, AP006285.2, YIPF4, ZNF439, ABHD18, SLC27A5, ASB3, DDX50P1, MAGIX, CICP27, TLCD3B, PIGP, GOLGA6L22, ODF2L, SV2C

Transcription factor: ZNF844 (zinc finger protein 844)
